Organism: Homo sapiens
Source: Harmonizome dataset HMDB Metabolites of Enzymes
Set type: metabolite
Association: protein-metabolite associations by manual literature curation
Measurement: association by literature curation

Genes (34):
APOA1 APOA4 APOA5 APOB APOC3 APOE CD36 CEL CES1 CETP CPT1A CPT1B CPT2 DGAT1 DGAT2 LIPA LIPC LIPE LIPF LIPG LPL MGLL MOGAT1 MOGAT2 MOGAT3
MTTP P4HB PLB1 PNLIP PNLIPRP1 PNLIPRP2 PNPLA3 PNPLA4 SLC27A1

Gene set: TG(22:2(13Z,16Z)/22:1(13Z)/18:4(6Z,9Z,12Z,15Z))
Link: http://www.hmdb.ca/metabolites/HMDB54475
